GO term: mammary gland development
Species: Homo sapiens
Database: Gene Ontology annotations
Description: The process whose specific outcome is the progression of the mammary gland over time, from its formation to the mature structure. The mammary gland is a large compound sebaceous gland that in female mammals is modified to secrete milk. Its development starts with the formation of the mammary line and ends as the mature gland cycles between nursing and weaning stages.
Identifier: GO:0030879
Parent terms: is a gland development
Child terms with annotated genes: lactation (21); mammary gland morphogenesis (8); mammary gland epithelium development (19); mammary gland lobule development (4)
Aspect: biological process
Evidence codes: IBA biological aspect of ancestor; IDA direct assay; IEA electronic annotation; IMP mutant phenotype; ISS sequence or structural similarity; TAS traceable author statement

Genes annotated directly (9):
- ARHGAP35 (Rho GTPase activating protein 35): involved in, ISS; IEA
- TGFB3 (transforming growth factor beta 3): involved in, ISS
- CRIPTO (cripto, EGF-CFC family member): involved in, TAS PMID:11857442
- NRG1 (neuregulin 1): involved in, TAS PMID:17432114
- PRL (prolactin): involved in, IBA
- TBX3 (T-box transcription factor 3): involved in, IMP PMID:12116211
- CAV1 (caveolin 1): involved in, ISS
- NOTCH4 (notch receptor 4): involved in, IDA PMID:9576833
- GLI2 (GLI family zinc finger 2): involved in, ISS

Genes annotated directly: involved in, IEA (5):
- ARHGAP5 (Rho GTPase activating protein 5)
- SOX9 (SRY-box transcription factor 9)
- ERBB4 (erb-b2 receptor tyrosine kinase 4)
- LBH (LBH regulator of Wnt signaling pathway)
- ITGA2 (integrin subunit alpha 2)

Further genes annotated to more specific terms (38):
VEGFA, ZNF703, MTX1, NCOA1, JAK2, APLN, PRLR, SLC29A1, OXTR, AKT1, IRF6, NCOR2, PPARA, NFKB1, GPAT4, SLC22A4, CDO1, WNT3, PERP, WNT7B, SRC, ID2, ZBTB7B, AKT2, CAD,
EPHA2, LATS1, SCRIB, CSF1R, CSN3, WNT2, MT-CO2, WNT4, ELF3, FOXB1, UPRT, FGFR2, CSN2
